polyprenyl diphosphate synthase complex
Aspergillus nidulans FGSC A4, Gene Ontology annotations

A complex that possesses polyprenyl diphosphate synthase activity involved in the synthesis of the isoprenoid chain of ubiquinone whose length varies between organisms.

Identifier: GO:0032476
Parent terms: is a transferase complex
Child terms with annotated genes: heterotetrameric polyprenyl diphosphate synthase complex (1); dehydrodolichyl diphosphate synthase complex (2)
Aspect: cellular component
Evidence codes: IBA biological aspect of ancestor

Genes annotated directly (1):
- ANIA_10340 (trans-hexaprenyltranstransferase): part of, IBA

Further genes annotated to more specific terms (2):
- ANIA_05600 (undecaprenyl diphosphate synthase family protein)
- ANIA_08878 (ditrans,polycis-polyprenyl diphosphate synthase)
